Organism: Homo sapiens
Source: miEAA, NPInter mature

microRNAs (23):
- hsa-miR-10a-3p
- hsa-miR-10b-3p
- hsa-miR-1234-3p
- hsa-miR-1253
- hsa-miR-1321
- hsa-miR-183-3p
- hsa-miR-193b-3p
- hsa-miR-221-3p
- hsa-miR-29b-1-5p
- hsa-miR-29b-2-5p
- hsa-miR-31-3p
- hsa-miR-3128
- hsa-miR-3162-5p
- hsa-miR-3170
- hsa-miR-331-3p
- hsa-miR-423-5p
- hsa-miR-4259
- hsa-miR-4263
- hsa-miR-516a-3p
- hsa-miR-516b-3p
- hsa-miR-629-3p
- hsa-miR-648
- hsa-miR-939-5p

microRNA set: PCBD1
